GO term: EGF-domain serine xylosyltransferase activity
Species: Danio rerio
Database: Gene Ontology annotations
Description: Catalyses the reaction: UDP-alpha-D-xylose + [protein with EGF-like domain]-L-serine = UDP + [protein with EGF-like domain]-3-O-(beta-D-xylosyl)-L-serine.
Identifier: GO:0140562
Parent terms: is a UDP-xylosyltransferase activity
Aspect: molecular function
Evidence codes: IEA electronic annotation; ISS sequence or structural similarity

Genes annotated directly (1):
- poglut2 (protein O-glucosyltransferase 2): enables, ISS; IEA
